Organism: Homo sapiens
Source: miEAA, miRWalk GO mature

microRNAs (24):
- hsa-miR-34b-5p
- hsa-miR-192-5p
- hsa-miR-124-3p
- hsa-miR-98-5p
- hsa-miR-199a-5p
- hsa-miR-221-3p
- hsa-miR-7-5p
- hsa-miR-34c-5p
- hsa-miR-125a-5p
- hsa-miR-155-5p
- hsa-miR-26b-5p
- hsa-mir-186
- hsa-miR-103a-3p
- hsa-miR-375-3p
- hsa-miR-335-5p
- hsa-miR-196a-5p
- hsa-miR-92a-3p
- hsa-miR-150-5p
- hsa-miR-186-5p
- hsa-miR-16-5p
- hsa-miR-125b-5p
- hsa-miR-215-5p
- hsa-miR-130b-3p
- hsa-miR-19b-3p

microRNA set: GO0010524 positive regulation of calcium ion transport into cytosol
